Organism: Rattus norvegicus
Source: Gene Ontology annotations
Aspect: cellular component
Evidence codes: IBA biological aspect of ancestor; IEA electronic annotation; ISO sequence orthology

Genes annotated directly (5):
- Smcr8 (SMCR8-C9orf72 complex subunit): part of, IBA; IEA; ISO
- Rasgrp3 (RAS guanyl releasing protein 3): part of, IEA
- Kndc1 (kinase non-catalytic C-lobe domain containing 1): part of, IBA; IEA; ISO
- C9orf72 (C9orf72, member of C9orf72-SMCR8 complex): part of, IEA; ISO
- Rap1a (RAP1A, member of RAS oncogene family): part of, IEA; ISO

Genes annotated directly: part of, ISO (5):
Dgki, Dock1, Elmo1, Pde3b, Wdr41

Further genes annotated to more specific terms (18):
- Lamtor2 (late endosomal/lysosomal adaptor, MAPK and MTOR activator 2)
- Slc38a9 (solute carrier family 38, member 9)
- Lamtor5 (late endosomal/lysosomal adaptor, MAPK and MTOR activator 5)
- Lamtor1l1 (late endosomal/lysosomal adaptor, MAPK and MTOR activator 1 like 1)
- Lamtor3 (late endosomal/lysosomal adaptor, MAPK and MTOR activator 3)
- Eif2b4 (eukaryotic translation initiation factor 2B subunit delta)
- Mon1a (MON1 vesicular trafficking associated A)
- Lamtor1 (late endosomal/lysosomal adaptor, MAPK and MTOR activator 1)
- Eif2b2 (eukaryotic translation initiation factor 2B subunit beta)
- Mon1b (MON1 vesicular trafficking associated B)
- Ric1 (RIC1 partner of RAB6A GEF complex)
- Eif2b3 (eukaryotic translation initiation factor 2B subunit gamma)
- Ccz1 (CCZ1 vacuolar protein trafficking and biogenesis associated)
- Eif2b5 (eukaryotic translation initiation factor 2B subunit epsilon)
- Eif2b1 (eukaryotic translation initiation factor 2B subunit alpha)
- Rmc1 (regulator of MON1-CCZ1)
- Rgp1 (RGP1 partner of RAB6A GEF complex)
- Lamtor4 (late endosomal/lysosomal adaptor, MAPK and MTOR activator 4)

GO term: guanyl-nucleotide exchange factor complex
A protein complex that stimulates the exchange of guanyl nucleotides associated with a GTPase.
Identifier: GO:0032045
Parent terms: is a intracellular protein-containing complex
Child terms with annotated genes: eukaryotic translation initiation factor 2B complex (5); Ric1-Rgp1 guanyl-nucleotide exchange factor complex (2); Mon1-Ccz1 complex (4); Ragulator complex (7)
